Organism: Drosophila melanogaster
Source: Gene Ontology annotations
Aspect: biological process
Evidence codes: IMP mutant phenotype

Genes annotated directly (1):
- dco (discs overgrown): involved in, IMP

Further genes annotated to more specific terms (1):
- Itpr (Inositol 1,4,5,-trisphosphate receptor)

GO term: regulation of ecdysteroid secretion
Any process that modulates the frequency, rate or extent of the regulated release of ecdysteroid from a cell.
Identifier: GO:0007555
Parent terms: is a regulation of steroid hormone secretion
Regulates: regulates ecdysteroid secretion
Child terms with annotated genes: positive regulation of ecdysteroid secretion (1)
